positive regulation of phospholipid transport
Bos taurus, Gene Ontology annotations

Any process that activates or increases the frequency, rate or extent of phospholipid transport.

Identifier: GO:2001140
Parent terms: is a positive regulation of lipid transport; is a regulation of phospholipid transport
Regulates: positively regulates phospholipid transport
Child terms with annotated genes: positive regulation of phospholipid translocation (1); positive regulation of phospholipid efflux (3)
Aspect: biological process
Evidence codes: IEA electronic annotation; ISS sequence or structural similarity

Genes annotated directly (3):
- PRELID1 (PRELI domain containing 1): involved in, IEA; ISS
- ABCB4 (ATP binding cassette subfamily B member 4): involved in, IEA
- ABCA3 (ATP binding cassette subfamily A member 3): involved in, IEA

Further genes annotated to more specific terms (2):
- APOA1 (apolipoprotein A1)
- APOE (apolipoprotein E)
